GO term: cochlea morphogenesis
Species: Macaca mulatta
Database: Gene Ontology annotations
Description: The process in which the cochlea is generated and organized.
Identifier: GO:0090103
Parent terms: is a embryonic morphogenesis; part of inner ear morphogenesis; part of cochlea development
Aspect: biological process
Evidence codes: IEA electronic annotation; ISS sequence or structural similarity

Genes annotated directly (2):
- HPN (hepsin): involved in, ISS
- SOX9 (SRY-box transcription factor 9): involved in, ISS

Genes annotated directly: involved in, IEA (8):
- HOXA1 (homeobox A1)
- NECTIN3 (nectin cell adhesion molecule 3)
- POU3F4 (POU class 3 homeobox 4)
- NECTIN1 (nectin cell adhesion molecule 1)
- TIFAB (TIFA inhibitor)
- TBX2 (T-box transcription factor 2)
- MYO3B (myosin IIIB)
- NEUROG1 (neurogenin 1)
